# AGO2 (argonaute RISC catalytic component 2) (part 1 of 6)

Organism: Homo sapiens
Source: GTRD 20.06
Method: at least one ChIP-seq meta-cluster of the factor in the promoter, -1000 to +100 bp from the transcription start site

Bound genes (15082):
MGAT4A, MRGPRX3, CTF1, DHX33, ALCAM, STX16-NPEPL1, ULK4, SAT1-DT, ENSG00000272192, EXOC8, DNAJC7, ENSG00000280187, AL031670.1, PCMT1, RPS10, ARMH1, GDI1, PRKCZ-DT, CWC15, DSP-AS1, AC005332.1, EHBP1, AC012676.1, NHEJ1, REX1BD,
TMEM106C, TTC23, CSNK1A1P1, DORIP1, SATB2-AS1, RGCC, DNAJB4, TGFA, GIPC2, CITED2, ABCC6, S100A13, MIR7854, MCFD2, ENSG00000258967, MIDEAS-AS1, THAP8, ZNF100, SNORD36A, ENSG00000280416, B4GALNT4, ARL16, OTUD1, MIR4513, FECH,
TPCN2, TACC2, WDR41, ENSG00000261691, AKIRIN1, FGF12, ANKRD13B, DLX4, WTAP, AC068675.1, LOC124902280, SHARPIN, LAD1, STX6, AL021707.6, C19orf12, IFT54, SMS, EI24, AL645941.3, TDP1, KIAA1143, ENSG00000267185, CDYL2, MIR6813,
ABHD8, PGAM2, CTU1, SPDYA, LAMTOR5, ENSG00000279691, KIF25, PRKCZ-AS1, ANKRD11-AS3, PRELID1P1, GRAMD4, IQGAP2, UQCR10, LOC388282, SPOP, AC145285.6, TPPP, RTRAF, ROCK2, GPSM1, WASL, LOC101927687, ANKLE2, GRPEL2, TMEM95,
XYLB, ANKRA2, CELF6, ASIC1, GNG3, AL590235.1, MAP3K4, AC008403.3, LINC01607, MEPCE, FGD6, MCRIP1, S100A16, C10orf88, SGO2, SKP1, DPH6-DT, AL161756.1, RIMKLA, PPP1R14B, LOC105372068, HSBP1, CASP9, ENSG00000228782, MAP9,
AC008870.3, ENSG00000263307, ENSG00000234355, ENSG00000178636, ST3GAL3, DYNLT2, CMBL, AK3, ENSG00000260803, ARVCF, ZNF692, ROMO1, DNAAF9, WDR6, ITGAE, MCM7, DHTKD1, ANXA6, OSGEP, CTHRC1, ENSG00000276530, RPL13AP13, ENSG00000239265, RPS2P1, TMEM161B-DT,
SPHAR, GCA, CFAP157, VSIG10L, LOC105369147, CTSB, DNAJB2, RBM12B, COXFA4L2, PCSK6, MED16, ENSG00000238279, ENSG00000267002, THAP1, PPP3CA, PIK3CA, OARD1, RPS2, ENSG00000267140, ENSG00000258504, RPN2, ILF2, ENSG00000280331, ENTPD3-AS1, TRPC3,
AC012615.1, DSE, ENSG00000263366, SSBP1, ENSG00000263126, SYCP3, TXLNGY, KATNAL2, GABARAPL1, ZNF688, PRKCSH, TNFSF12, ENSG00000251131, RANBP10, DCAF15, GOT1, ENSG00000244167, ZNF71, NAPRT, ATP5MFP1, BRMS1L, AL354892.1, MIR5708, WDR7, ENSG00000254481,
CNNM2, VMA22, RASGRF2, GLTPD2, PPP4R2, CEP41, CANX, CHAF1B, NAPSB, MIR4664, LINC01572, SCAF4, KDM5B, DDX51, DCUN1D3, MTA3, SSC4D, DNMT3B, BNIP3P1, FNBP4, TSPAN3, ENSG00000226239, ATXN7L2, MIR1227, MTARC1,
GTF2A1-AS1, WARS2, LMTK3, F2, FHIP1B, SPINDOC, PDIA5, DOCK5, ECPAS, ZNF608, DST, URGCP, ELF2, RNA5SP283, AC012184.1, CEP55, USE1, WASHC4, ETNK1-DT, MRPS16, TCF7, ENSG00000257411, PABPN1, KRT8P12, DTD1,
MT2A, MMS19, ZBED8L, AC008406.3, ZBTB44-DT, ENSG00000225981, RNU6-407P, LRRD1, NKRF, TUBB3, WT1, RNU6-1251P, NPC2, SKI, ZNF546, ENSG00000279117, MIR1205, NBEA, MAPT, NFKBID, MAP4K2, IGFL4, GPX1, TET2, LAG3,
POLE4, GDF5, MICALL2, RNU6-415P, PLA2G6, SAFB, ENSG00000280042, SERINC5, RPS18, PTGER4, MALSU1, ENSG00000235786, ENSG00000283208, RBM23, ENSG00000267340, MTFP1, USP6NL-AS1, SGK2, PIH1D2, TST, MEF2A, PET100, MIR142HG, TRAF3IP2-AS1, ENSG00000269148,
AC079907.1, RMI1, LTBP2, AGBL2, ANKAR, ENSG00000248015, TSNARE1, USP47, HDGF, HERC2, FCSK, AC243547.2, LINC02908, EEF1A1P23, CAAP1, WDSUB1, NFE2L2, PSMA3-AS1, PPP1R7, KCTD3, PGC, ENSG00000272894, ENSG00000261575, TUBB2A, YME1L1,
ERAL1, ENSG00000273106, NR1H4, ARHGEF28, LUC7L, RHOBTB1, EPO, ANKRD9, GMEB1, PTPRCAP, HERPUD2-AS1, FRY, TMEM87A, ZFAND3, DPH7, MTCO3P12, PSAP, KLHL12, AC006157.1, AP3S2, GNAI2, SAMD4B, AMT, SLC66A1, LOC124900524,
GTF2A2, C3orf70, AC005162.2, CRTAM, ICE2, MYC, GATD1, OLMALINC, MAPRE3, ZBTB44, ENSG00000205534, RITA1, SECTM1, MIR7150, IRX3, SERPINH1, ENSG00000272384, GTF2I-AS1, CAV1, ENSG00000232736, ENSG00000204685, NGFR, ENSG00000267395, ENSG00000223734, NDUFAF4,
MIR625, CHRNA10, ENSG00000250222, AL117379.1, JADE2, RAB4B, HPGD, ZNF684, THEM6, NOA1, SLC49A4, PISD, TEDC1, ENSG00000250600, TIGD4, PSMB8, LOC124903031, MOGAT3, ITPR1-DT, GDPD2, TCF25, RASD2, STIMATE, AVL9, NCAPG,
SEC24A, WDR35-DT, SBNO1, PPP1R35, RPRML, MPV17, AC125494.1, THUMPD3, COL2A1, AC005519.1, PRICKLE3, NAPEPLD, MAP3K2, DHCR7-DT, ST3GAL2, EZR, SPACA5, COL9A3, MANEALP1, ENSG00000277694, POFUT1, AC007686.3, EPN1, DNAJB11, ZNF92,
Z93930.3, LOC107986277, LIG3, DDOST, C2, MICU2, ENSG00000224647, IFI30, SOCS7, STIM1-AS1, TJP2, RPP38-DT, RUNDC3A, ALKAL2, BTBD1, FER1L4, GREB1L-DT, RASSF5, RPL35A, ENSG00000277599, AC025262.1, MIF4GD, ZDHHC7, LMBR1L, MLLT10,
MBD4, LITATS1, RPS15A, SEC23A-AS1, C1orf167, SMBD1P, ENSG00000272562, BACE1, AP001269.4, RGS9BP, COL26A1, SCTR, PTCH1, AC018761.4, DNAH17, BAIAP2, ENSG00000233613, ENSG00000232352, POLR3F, KAZALD1, NPM2, NELFCD, LRP3, YTHDC2, SPATA4,
RUMY1, ARFGAP3, MIR193A, CEP57L1, CAPN15, FBL, ENSG00000279066, PLXNA3, MT1G, SAPCD1, CLHC1, TSACC, STK17B, SRD5A1, TOR1A, ACSS3, TJAP1, LIME1, NDUFB1, CEACAM16, ANKRD65, PIGO, CDIN1, AC015802.1, ENSG00000242242,
RMC1, SH2B3, IGHVIII-82, TNFRSF12A, MFN1, ZSWIM1, SLC33A1, SP2, BAMBI, CYP2J2, IBA57, LRRC71, ANKRD40, GKAP1, LCA5, BRWD1P3, VTI1A, GDE1, ZNF814, PRPF38A, KCNJ11, EDC3, GATA6-AS1, ENSG00000268723, TCAP,
LINC01124, MYRF, MDN1, CYBA, ENSG00000271437, DAB2, FKBP6P1, MRPL52, MIGA1, RHBDD2, H2BC10, GP1BA, ENSG00000249996, MRPL28, NAGS, SBDS, POU2AF3, MEAK7, NMRK1, MAP1S, TBCCD1, MYH7B, AC018552.2, TRCR1, UBAP1,
USP21, IRF1, METTL17, PINK1, OTUB1, ERO1B, FUT8, GID4, SWI5, H1-9P, PHF10, HAPSTR1, AL162430.2, C9, AC079305.3, RPL12, IGSF23, NOL7, LINC01637, MFAP3, ECHS1, ENSG00000282034, DNAJB1, MOCS2-DT, UGP2,
SMIM29-AS1, NUDT16L1, TRAF2, ENSG00000275468, TRA2A, MIR765, ANXA9, RALB, TMEM131, LDB1, CD74, LTBP4, IBTK, HGS, ARL3, FANCB, AL392172.1, ENSG00000216687, AMBP, TRIP10, ZNF317, MTMR4, FGFR3, FBXO43, CAMK2D,
CHEK1, HIBCH, RNY4P34, PGAP6, TRIM45, C1QTNF1-AS1, ENSG00000176222, DUT-AS1, FOXK2, SRP14, NUP50-DT, UNKL-AS1, ENSG00000259522, MACIR, UBXN2B, H2BC12, KRT10-AS1, BAZ1A-AS1, SART3, ENSG00000282995, RNA5SP244, ERICH1, PXYLP1, ST6GALNAC2, PROX1,
NOC2L, ZNF460, ART5, ENSG00000157306, ENSG00000266933, SQLE-DT, EXO5, MIPOL1, AC009704.2, VANGL1, SEC61A1, DHX15, CRTAP, LY6G5C, SLC2A10, ZNF544, MAB21L4, ENTR1, ENSG00000269469, FTCD-AS1, PKP2, HPSE, MT-TN, HSBP1L1, STXBP2,
AC009097.3, MOCOS, AC022613.2, POU2AF1, SNORA21B, ESYT2, NUBPL, ENSG00000277108, ENSG00000234457, CEPT1, BPHL, TRAF4, SLC45A3, MROH8, RASAL2, ENSG00000231294, ZNF300, TRIP13, RN7SL535P, ITGAV, PTGDS, C9orf85, ENSG00000198948, KDM7A-DT, STX17,
RPL14, PPARA, MT-TD, FBXL14, POLR2H, ENSG00000255439, TRMT1L, TOLLIP, SERTAD2, ST13, KIF13A, KLHL20, DHRS1, RAP2A, FAM86B3P, AL139420.2, MAP2K7, ENSG00000258256, ENSG00000279757, AC083862.2, RB1, NKAIN3, ZNF770, ZC3H12A, HEATR5A-DT,
MOB1B, HPS1, SNORD16, PIAS3, SEC22A, ENSG00000261420, APBB3, TMEM18, DDX27, RAB18, RPS2P50, AC016257.1, EIF2AK4, GTF2H3, PRCD, ACP6, TMEM74B, COLGALT1, STARD3, SIGIRR, ARHGAP4, PALS2, C1orf56, NUDT17, NDUFB5,
AP004609.3, ENSG00000218175, ENSG00000245662, B3GALT6, MECP2, COQ7-DT, ENSG00000214330, TNKS2-DT, TMEM147, NMD3, MIR6871, FCER1G, RFX7, HPRT1, BNIP2, SLA2, SNX30-DT, RPS12P20, LOC124900379, TRMT61B, Metazoa_SRP, SNORA17B, STAG1-DT, LGALS4, PIGN,
B4GALT6, PHETA2, RN7SKP64, FIZ1, GFAP, MANEA-DT, ATP8B2, VAV2, COPB1, LY6G6F-LY6G6D, PEDS1, AC108002.1, CEP120, SNORD36C, ENSG00000227766, ENSG00000253669, EIF2A, NDST1, ADH5, EIF2S1, NDST3, AC243571.2, RUBCN, MGRN1, ENSG00000267168,
KANSL1-AS1, ENSG00000280158, MTCL2, SREBF2, C11orf58, SERBP1, MRPL36, PIK3CD, RNU6-126P, MMP11, AC009961.1, SEPTIN7P2, PIM3, MATN4, IGF2BP2-AS1, ARHGAP27P1-BPTFP1-KPNA2P3, APPBP2, LRRC57, TMED8, MYO7A, SUMF2, STAG3L5P, CCDC15, LINC02724, ZNF540,
ZNF628, WASH6P, ARPC2, LINC00240, PTGES3L-AARSD1, ENSG00000227959, JARID2, MAP4K3, TPRKB, TOB2, EBAG9, CDK6-AS1, CYB5D2, NUB1, MIR34C, RTTN, AL354726.1, ZNF384, TRIM16, C2orf69P1, NRN1L, APBB1, DOCK1, F12, CELSR2,
NGDN, RN7SL600P, FNDC3B, SPAST, PRPF8, AC078778.1, TFE3, METTL3, DDX3Y, ZBTB18, FAM219B, BCL2L12, ENSG00000250282, ENSG00000214289, S1PR1, CEBPZ, FOXJ3, ENSG00000262831, MIER3, ENSG00000265099, FYTTD1, TAF1D, DENND4B, AC055811.3, IFNL4P1,
LINC02221, ERCC4, ACSF2, ENSG00000196295, STOX1, NDUFS7, LOC105374796, ENSG00000268015, SMARCD1, SPART, AC006111.1, AC004771.4, ERN1, FKBP7, PLEKHG5, PWP1, FKBP15, B4GALT3, RBM22, RPS3A, GHRL, PDZD9, PDCD6IP, SLX4, ENSG00000278725,
PSME2, ADPGK, TUG1, KPTN, EIF4ENIF1, PODNL1, EBF4, SLC50A1, RRP1B, ENSG00000236440, EMP2, CNP, ITGB1, ATP5MC2, ZNF19, ZNF785, EIF1AD, AHSA1, IL13RA1, LHFPL2, CFAP65-AS1, LGALS9, ACTBP14, RNU6-106P, CDC73,
KPNA1, H3P25, MCCC1, CORO1C, H2BC14, BIRC5, GTF2IRD1, BPNT2, ENSG00000279390, CDC42EP4, CLPX, SNORA41, ESCO1, DUSP9, WWC2-AS2, SDHB, SLC25A13, SNRNP27, IMP4, CARS2, ENSG00000281311, SLC35B3, YKT6, SELENOH, GATM,
MIR6746, LIMA1, RPL7L1, CCNT2, TRIM74, ITPKC, CWC22, KDM2A, CDH18-AS1, TMEM267, RNU6-826P, MEX3C, ENSG00000213560, SLC25A4, MBOAT7, ATAT1, PPP2CB, ZMYM4, SH3BP5-AS1, CISH, RWDD3, ENSG00000255104, HMCES, FLJ38576, ZNF596,
RNF167, CRACDL, MRM3, ALOX5, OSTF1, MPDU1-AS1, CBX1, ENSG00000270604, STX16, MAPKAPK2, PLLP, GLIS2-AS1, LSMEM2, IGFBP7-AS1, NRBP2, DNAH2, ENSG00000262304, ZNF322, LRFN3, CCDC97, UXT-AS1, DSC2, ZNF529, MSRB1, MIR149,
ENSG00000257818, PARG, FBXL19, RBCK1, RSRP1, SERINC2, ATP6V1H, SGSM2, STAT1, ENSG00000279662, LOC102723324, ZNF180, RETSAT, CSNK1G2-AS1, CDCA5, CTTN, H1-1, PSMB7, AC008115.1, PTK2B, ENSG00000275674, ETV5, POLR3GL, MBD5, DUOX1,
ENSG00000260281, ZNF25-DT, ENSG00000270024, Z92544.2, ENSG00000253133, ITPR1, SEC61B, RABL6, RTKN, JMJD8, CENPBD1P, SETBP1, IPO13, ULK1, WWOX, NLGN1, DIP2A, ENSG00000269303, LOC124900537, SACK1E, ECI2-DT, AC007216.3, FBXO4, SBNO1-AS1, RPL22L1,
CEROX1, IQANK1, ATP2A2, ALAD, CA3, UBE2K, ENSG00000256108, ENSG00000269403, DHX9, AC007038.2, KIAA0825, AC232271.1, GSK3B-DT, STOM, MIS12, GRAMD1B, PHC2, RNU6-1079P, ENY2, CERS4, ENSG00000228638, ECD, ENSG00000227110, SNORD52, ENSG00000229947,
DNTTIP1, OGDHL, PTGR3, GRK4, ENSG00000233885, ZNF70, RN7SL697P, DUT, SLC44A3, MYO1D, ENSG00000275198, TMEM80, RAB11FIP3, GNAQ, CNEP1R1, CYP26B1, AC124283.1, ZSCAN30, PCMTD1, ZAR1L, TP53INP2, MT-TI, APOL3, AC137590.1, ALG12,
RAD52, DENND6A-DT, ELF1, AL606760.2, ATP11B, IL4R, SLC6A9, CXorf58, SH3PXD2A, NPLOC4, ATP1B1, FAM230J, SNORA3B, UPP1, TRMT61A, PPP1R2, TRIP12, CEBPB-AS1, RHPN1-AS1, TEFM, GIPC1, ENSG00000280987, ATP13A4, AC108067.1, CACNA1G-AS1,
MAPRE2, AC015912.1, MEGF8, CBLL1, MUS81, SNX1, OAZ1, KDELR2, SNORD32A, ENSG00000228702, HSD11B2, DNAH14, SMARCE1, TDG, RABEPK, DIS3L, ADAR, SRCIN1, MCM3AP-AS1, CCDC85C, PDS5B, ZMYND15, NEU4, NUDT6, PNPT1,
SYCE1, POPDC1-AS1, MLLT1, AL354836.1, SLC25A25, RFNG, TAF6, EMILIN2, CAMK2N2, ENSG00000246451, TBP, PC, GSTO1, UAP1L1, OXSM, ZNF655, PPP2R5D, AC245884.1, ENSG00000275915, PARP10, AC009120.2, ENSG00000233018, DGKE, ZNF721, LMCD1,
ZNF713, XRCC2, HNF4A, ENSG00000234627, GAL3ST1, TMC6, CDC37, ENSG00000280603, AP001432.1, ENSG00000235554, B9D1, BAHCC1, SSBP3, TOR3A, LDOC1, AC106900.1, ADAM17, CLP1, ITGA2-AS1, ENSG00000254479, KCNK7, POLD3, SAP30-DT, MRPL39, PSMD6,
ZNF10, ENSG00000254105, ARHGAP30, ANXA2R, ENSG00000255318, CAPNS1, SBNO2, MTPAP, MAST3, HYAL3, TLN2, ARAP2, ENSG00000225530, AC073862.1, TCFL5, ENSG00000281490, LRP2BP, TMBIM1, SEC11C, ANKIB1, MRPS27, ENSG00000249565, EML2, PNPLA2, NEURL2,
DGAT2-DT, ENSG00000257125, MIR3128, ZIM2, CDK11B, CDK5RAP2, UPB1, C2orf76, VPS26B, MIR5692C2, ITGB8, SUCLG1, CMYA5, RPL36P12, ZNF2, AC009118.3, CHKA, AC068987.2, OSBPL6, MMP24OS, AC087393.2, TTYH2, ARSG, LINC01270, KIAA1614,
AGO2, PRTG, PPM1D, CYP1A1, SPMIP5, ZNF76, ENSG00000279044, AC005606.1, THAP12P3, TBX4, DNAJC18, LOC101929270, NECAP2, C1QL2, TMEM167B-DT, KCNA4, ACYP1, SETD9, LPP-AS2, DYRK3, VPS4A, ERLN, ZFY, ENSG00000279035, ENSG00000188223,
COLEC11, FYB2, SDF2, INF2, ZBTB12, PTCD3, LINC01145, OSCAR, SEMA7A, STRIP1, E2F5, ELAC2, ZNF212, C9orf40, NCBP2-AS1, CAMSAP1, ZNF557, EVPL, SELENBP1, MED27, ENSG00000231395, MYBL1, MARF1, ENSG00000223635, IGF2BP3,
Y_RNA, KLHL2, LIX1L, SH2D4A, NXT2, LOC101927702, C10orf143, AC104472.1, AP000942.2, MRFAP1L1, PORCN-DT, IMPDH1, ENSG00000273908, PEA15, NECAB2, TRIM24, CD101-AS1, INTS1, ZNRF2, CPED1, PAX6, MOB1A, AC007283.1, TMEM250, ENSG00000243304,
SPEG, NUP85, BMP2K, SCP2, NHSL3, RO60, RPL34, EP400P1, IL17RE, LRFN4, RAB43, RNF103, UQCRC2, ENSG00000213073, MIR4733, ERG28, GATA2, CABIN1, ENSG00000181135, IL20RA, SNX29, ENSG00000276771, BECN1, TEN1-CDK3, SH3BP2,
PPP1R14B-AS1, TSSK4, ENSG00000237054, ENSG00000223813, LINC01569, PGAP2, MIR1343, TNFRSF1B, SAP18, PHKA1, DENND5A, RAD51-AS1, SNORD46, AC009133.4, SHISA5, KEAP1, ENSG00000229590, USPL1, Z69720.1, PGD, AC114956.3, TRMT44, AL109945.1, TMEM14B, ICE1,
YAP1, AL157762.1, ZNF710, TTLL13, ATXN7L1, SLC25A14, LRRC59, TSEN34, SSB, RPS8, HHIP-AS1, ARG2, AVIL, KCNC3, ZBTB5, HS1BP3-IT1, RNA5SP185, ENSG00000260342, KCNJ14, PLEK2, LBR, GPX3, SERTAD3-AS1, CCDC142, MROH1,
PRIMPOL, ENSG00000264920, TMOD3, ZBTB43, PRDM8, ADGRA3, DGCR8, ENSG00000242687, IPO7, MEF2C-AS1, AL590787.1, KIAA1586, ETNPPL, PNRC2, TUT7, ATG16L2, LBX2, UBL4A, BBOF1, ENSG00000228146, MARVELD1, MAN2B1, HILPDA-AS1, TUBB4B, PRR3,
MTFR1, ZEB1-AS1, ENSG00000277041, BIRC2, GABARAPL3, ENSG00000279951, GFM2, HLA-DPA1, AC019118.2, TESK1, ENSG00000262791, PRXL2C, FBXL22, DNMBP, DAGLB, POLM, RIC8A, AC008734.2, AC106028.4, ENSG00000258384, CYP24A1, TERF2, ATP2B1, RORA, SCGB2B2,
LMX1B-DT, CERS5, ENSG00000240429, CEP295, RHPN2, MTHFR, CD276, CNOT12, ENSG00000280143, AL355001.2, ENSG00000275833, STRA6, TAF1B, ZNF616, ENSG00000267532, BPTF, CDAN1, PYGO2, ENSG00000229167, AC007787.1, SIAH1, MACROH2A2, IL6ST-DT, AC016747.3, ENSG00000124224,
AC008914.1, TARS1, ZNF652, TRADD, PCK2, MRPL2, GAS2, MARCHF10-DT, FBXO33, PRKG2, CAMKMT, AC096586.1, BCAM, LDLRAP1, LOC107985020, TEAD1, COXFA4, H2AC14, MED1, ENSG00000237668, MPC2, RNA5SP488, ISM1, AL353622.2, OGDH,
OXA1L, ENSG00000258881, ADNP, PCOLCE2, ENSG00000258446, ENSG00000231655, ENSG00000213453, MRPL45, GLTC1, TAF1C, ATXN1, PPIL6, PRKAB2, TMEM38A, ZBTB47, NANOGP6, MCOLN1, UTP25, ENSG00000241026, TBC1D17, CASKIN1, ENSG00000228616, SSH1, RPL3, RAB15,
AC007570.1, MBTPS1, BORA, LBHD1, AC092171.4, UBE2E3, PNPLA6, PLEKHG6, RNVU1-3, SEPTIN7-DT, ZEB1, DICER1-AS1, ENSG00000145075, CPD, CAPN10-DT, FGF22, RC3H1-DT, GTF3C4, ISM2, MIR593, EMC1-AS1, ZNF696, TMCC1, GTF3C6, ENSG00000272170,
TRMT10A, ENSG00000213160, PRR4, ENSG00000232454, SRBD1, COA8, PLTP, DNAAF10, GMDS-DT, MAGED1, SCML1, TMEM191A, VILL, CCNL1, ENSG00000271727, AC091185.1, PORCN, ENSG00000263884, FP565171.1, AC005225.2, KPNB1, CS, NRAV, LINC01547, COCH-AS1,
ENSG00000278621, DOK5, ENSG00000279753, ENSG00000267858, NDUFAF7, CATSPERG, GPC1, AC051619.6, METTL25, FMR1-AS1, SNORD36B, IREB2, PIGK, SURF6, ZC3HAV1, NINJ1, FAM151B, AL807752.5, ENSG00000246323, IRAK1, SNX12, FBXO7, AC098828.2, SLC68A1, BSG,
AC242426.3, DLX6, WBP2, ENSG00000257155, SUCO, AC090572.3, ACADSB, ANKRD49, REEP5, SNX21, CETN3-AS1, WDHD1, ENSG00000273677, H2AC17, TRPT1, MBL1P, STAG3L3, IDH3B, NFU1, ENSG00000257489, CREB3L4, SLC4A1, MIR4710, DGAT2L7P, RNF44,
ENSG00000267681, ENSG00000253603, ENSG00000275381, DBF4, UBE2F, AC027801.4, COX10-DT, SLC2A1-DT, NCBP2, MTHFD1, ZSCAN26, SAMTOR, PHKA2, CENPU, RUFY2, PLD5, PNMT, UCHL3, NAALADL1, ENSG00000268889, PRCP, GRHPR, RARRES2P5, FYN, MIOX,
RNU6-611P, CYB561, MED25, ENSG00000272916, THOC5, KDM4B, SUGT1-DT, STAT4-AS1, RNA5SP115, CALD1, LINC02980, AC005837.4, IFI35, DDB2, DDX46, PLCL1, NDUFV1-DT, RTEL1-TNFRSF6B, AC104184.1, SMYD2, ENSG00000267629, SAMD13, CLK3, RNF215, AP000769.2,
SLU7, ITSN1, ARHGEF1, ENSG00000278909, DDX21, UBE2R2, HSPA14, TLE5, TMEM225B, PTCH2, RRP8, ENSG00000255730, RRP7A, DGLUCY, PTPRK, GALK1, TEX2, PER3, AC008569.1, FBXO9, SULT6B1, RAPGEFL1, PBX2, KDM5C, AC145207.1,
ENSG00000229776, STIMATE-MUSTN1, ADAMTSL4-AS2, LOC124900399, EIF4H, ENSG00000279233, ENSG00000257839, SNORD49A, MIER1, RBMS1, SNHG32, ZMAT5, ENSG00000237716, MARCHF10, CEBPA, TMEM116, IL6R, SLC35H1, LGALS1, ETV6, PRIM1, ERICH6-AS1, TRIM28, SYDE1, LINC02809,
GOSR2, GBX1, AL442125.2, ATP8A1, H2BC17, AMH, RELL2, PMEL, MIR5587, HES4, SLC45A2, RBM19, RSL24D1, DHRS7, INTS7, ARL2BP, ZYG11B, PRKG1-AS1, NGRN, ELOF1, CBX4, CEP44, ATP5MF, ZFP64, TADA2B,
ENSG00000268858, VPS37D, PSORS1C1, ACY1, CHST10, LOC101928450, CLTC, SLC22A23, PRPF19, YOD1, ENSG00000268083, CUTC, WAPL, SH2D3C, NYAP1, AC021087.4, PLEKHA4, ENSG00000219700, UBTF, JPT1, CDKL1, HNF1B, ASH1L, DXO, ZIK1,
MIR5580, HNRNPM, RHOF, SNX6, BBS2, REXO2, ENSG00000225122, MIR4435-2HG, SLC19A1, CDIPTOSP, ELP5, AC090844.2, WDFY2, ALDOA, RNA5SP532, ENSG00000263370, UBE2D2, ATPSCKMT, RSAD1, ENSG00000233347, RALGDS, EPHB4, TCF7L1, LSM11, AC005324.5,
ADAM32, LINC02481, RMDN2, IDE, DHX40, MRPL19, CLMN, MEIS1, MDFIC, OXNAD1, INPP5A, PIKFYVE, SPPL3, NDUFS6, FAM86GP, SRSF3, RNU6-1282P, MPHOSPH8, ENSG00000176912, ENSG00000215447, PRKAR1B-AS2, SRRD, FIBCD1, GSTM4, DAAM1,
MIR3193, HDAC4-AS1, TNS2, TMEM9, CNGB1, RTN1, AC010271.2, TSLIG2, ENSG00000229539, SMTNL2, LOC101929566, SCAP, ENSG00000279114, ZSCAN25, ENSG00000280139, LYL1, HLX, SNAP23, TRIB3, UNC5CL, MED13, DNAH10, ARF5, AC116913.1, HOMEZ,
HMGB3, ENSG00000236894, AP1AR, AMIGO3, LOC107984948, LOC105372430, AC103724.3, CHADL, AP002807.1, ACYP2, VKORC1, MIR26A1, TRIM11-AS1, ZNF860, BCL2, HES1, PIN4, BMS1P17, CCT6B, ZNF433, ENSG00000182351, AC137932.3, MIR4674, NEMP2, ALG6,
ENSG00000203706, SNORD12B, ZNF561-AS1, FOXN2, WDR11-DT, ZBED8, HUS1, SNORD51, TPTE, TTC27, CPT1B, KAT8, MSL3P1, CCDC92, ENSG00000281527, MCAM, AC074032.1, TBC1D16, ZMAT3, UBQLN1, RNF149, DPY19L2P3, CHAF1A, ARL10, RFFL,
ENSG00000263020, CPSF2, ENSG00000158169, ENSG00000255139, AKAP8L, LYST, AC027307.1, RHOV, CLTCL1, PARP3, SCAANT1, ENSG00000257433, MIB1, AC006441.3, PATZ1, ENSG00000270681, ITGB1BP2, TSC1, ZNF396, DMKN, LOC100506235, ENSG00000224864, LAMP3, ENSG00000231304, GFUS,
SLC44A3-AS1, RNF220, RAN, ENSG00000279594, ENSG00000272162, REEP3, THRAP3, ASTE1, AGFG1, ASH2L, RABAC1, GNAI1, MON1B, CNTN5, MCHR1, ZC3H18, TOM1L2, SLC71A1, ATPAF2, HMGA2-AS1, ENSG00000260101, TRIM11, AC090116.1, ECT2, AL353803.4,
AC108134.2, NDUFS1, SPATA25, TESC, AC137834.2, ENSG00000248955, ENSG00000234043, AC008870.2, AL031717.1, CMAS, TXNIP, MIR941-1, AC022034.4, AC079766.1, PKD1L2, SETD1B, S100A4, RBM12, AL157813.1, TOX3, AL034428.1, ABHD14A, DENND4A, ENSG00000254286, PLK5,
AKAP13, ATF7IP, RNF38, MAPK8IP3-AS1, UBXN6, AC097534.1, PEPD, RNU6-539P, ERCC6, RERE, LOC105378933, ENSG00000225506, RBFA, FAM86B1, LMO7, SIRT1, DHRS4L2, KIF1C, MDM2, FASN, CFAP99, SMIM14-DT, ZFYVE19, TMEM59L, AL590490.1,
TRMT1, ENSG00000277066, MARK4, AP000347.2, JADE3, ENSG00000253173, LINC00680, UHRF2, RBL1, GRM6, FAM47E, AL590714.1, AC022087.1, TP53, ENSG00000254027, MIR4717, CCDC83, LINC00606, ZNF778-DT, NDRG2, SLC25A33, ANAPC4, ENSG00000272086, PEX19, NRXN1,
VPS37A, PXDC1, ENSG00000259171, UBE2M, ENSG00000255234, AC093752.3, AC002310.2, ABTB3, RNU6-1214P, ENSG00000249240, ENSG00000142539, ENSG00000260899, TMEM184A, CXorf38, AL627171.1, CHST12, ENSG00000226419, EHMT2, AC005614.1, ZFP91, PPARD, ENSG00000235298, RNASEH1, ZNF570, SEPTIN8,
RTN4, MED8, MRFAP1, RHOA, MIR34B, VPS51, THSD1, GPATCH2L, MT1E, NKIRAS1, ANKRD36BP2, NDUFC1, AC096920.1, SLAIN2, ENSG00000235369, UBN1, TNIP1, SEMA4B, CDC42SE1, COG4, MIR3663, DOP1B, NKX6-2, MICA, IL5RA,
TK1, AC105935.1, LOC105372253, OSGEPL1, PAPOLB, ENSG00000233871, PANK4, RPL23, TFDP1, AP003900.1, MTHFS, EIF4B, TKFC, CD47, OIP5, ARHGAP28, CSK, ARMC2, TRUB2, TMEM41A, AC074212.1, ENSG00000270504, BBS9, FNBP1, PTMS,
AC025857.2, ENSG00000274874, AC004156.1, POLD2, AL162386.2, AL121992.2, EPB41L2, NCAPG2, AC104521.1, ENSG00000248050, BIVM, PUF60, ENSG00000254692, IL1R1, PTPN6, ELK4, LIN54, PAH, PSIP1, CPEB2-DT, KIF14, NUDCD3, VSNL1, SPIN2B, ENSG00000251593,
PPM1F, AC008667.1, MIR548D1, PNLDC1, AGRN, RNA5SP379, FAM50A, GPAT4, AHCYL1, ENSG00000245281, PYGL, HSDL2, ENSG00000263585, HPN, THUMPD1, MIR6803, ZNF674, C20orf144, AC009118.2, ULK3, CCDC40, LPCAT1, MOSPD2, TMEM98, RIMOC1,
PTPRD-AS1, TXNDC9, ANKFY1, PRM3, LINC01978, GPR199P, HIKESHI, KIFAP3, NKAPP1, GNL3L, SEBOX, DNPH1, CCDC88A, ENSG00000258959, AAR2, MIR6726, ENSG00000259753, FOXA2, ERP29, AC002550.1, GTPBP3, TEAD4, SMIM14, RGP1, TRIM27,
ENSG00000272410, CPEB2, ENSG00000216307, RPS21, FOXD4L1, SF3B1, TBC1D23, PPP4C, GHRLOS, NPAS2, ENSG00000238164, MLST8, H2AJ, CHTF18, SPG11, GPATCH4, DYNLRB1, ZNF473, ZBTB33, EDEM3, TSPAN8, GAB1, ACBD3, TMEM220-AS1, ZSWIM8-AS1,
ENSG00000257767, ACADVL, MYG1, RAB40C, NBN, GDPD5, TM6SF2, USP28, FAM111B, HOXD3, ENSG00000259843, ENSG00000234534, AL158834.2, SNORD17, PDIK1L, JAK2, AL355472.2, NUDT14, ZCWPW2, CT75, MT-TC, ENSG00000236262, CDC34, BMPER, ICA1,
ACVR1C, CACNA1D, COX4I1, ENSG00000243024, FOSB, TCEA2, MIR6783, SRSF7, MIR6752, BSCL2, EIF3L, EXD3, FNTB, PYGM, ENSG00000258728, METTL25B, MIR4734, DNAJC3-DT, ZSCAN21, TAT-AS1, PANK3, SEPTIN4, ECSIT, RNA5SP21, CDH22,
UBR7, IFT38, SRSF6, GLUL, HDAC3, COPRS, SH3BP5L, MASTL, FAM86KP, CHD6, PEX11B, PRRC2B, TM4SF1-AS1, DDX11, ZNHIT6, RPL11, ZNF783, ITM2B, H2BC7, MASP2, ZNF367, ENSG00000237298, PNPLA7, ENSG00000216723, LRFN2,
TMBIM4, IFITM3, MIR27A, MIR3124, STX10, DBNDD1, ENSG00000273249, EIF1, SMIM15P2, ERCC5, PPP3CC, CFAP144, AL391095.3, GATAD2A, STAU1, OAZ3, PIP4P1, AC068790.6, TTYH1, KLF6, NELFE, TMEM165, QTGAL, ANAPC1, STRADB,
NCOA2, CRIP2, SLC67A1, IFNAR1, HAUS5, ENSG00000259080, POU2F2, MT-TY, IMPDH2, ZNF488, ENSG00000242073, ZNF782, C2CD4B, ENSG00000255254, LINC02936, RPS12P29, LOC124904695, SEC31B, TRIM3, GDI2, KHDC1, TMEM278, SERHL2, FRMD4B, TPRG1L,
KCTD11, ZMAT2, APC, TIA1, IDH2, GSN, FAM13C, OFD1P17, ACLY, NAA15, SDK1, METTL9, SORL1, NMNAT1, ENSG00000279296, TSPAN12, C3orf86P, LINC01012, MXD3, PLCXD1, AC010907.2, ENSG00000258924, PRMT7, TDRD3, IQCH,
SGK3, ZBTB20-AS1, SPEN, UBA52, MIR6892, SHC4, TOR1AIP1, AC079949.1, FOXP1, SCHLAP1, GAS2L2, MDH2, ZBTB7A, IPO5, ACO2, PTK2, SHLD3, MIR1226, FOXG1, DDX60L, DGCR6L, PFDN2, PGGHG, ENSG00000227491, RPL26L1,
MTF1, CACNA2D4, RBM12B-DT, DCAF12, MED15P9, UBE2V2P4, ENO1-AS1, ATP2A1-AS1, AC009163.7, SNX10-AS1, CCDC110, MIMT1, SEC24C, MOB3C, RNASEK-C17orf49, FGFR3P6, HEXIM2-AS2, PPP1R16B, ENSG00000260584, TROAP, ENSG00000198526, RNU6-531P, ANKRD17-DT, ARHGEF10L, PSMC3IP,
ENSG00000280242, B3GNT8, MAPK15, C2orf92, CDYL, CCDC180, MOV10, NR6A1, SEPTIN9-DT, ADGRF3, EOLA2-DT, C1RL, PHF14, HOOK1, VPS39, LOC124903667, ENSG00000224807, SFT2D1, AC007638.1, AL031600.3, SRSF9, SLC36A4, ENSG00000254727, GART, PDE2A,
LRRN1, CYCS, BLOC1S2, SLC25A19, MIR6737, ALDH7A1, FN3K, DDX41, KIF2C, NKAIN1, THBS3, MIR3183, LRPAP1, SHPK, AMN1, RNF115, RPL23AP79, ENSG00000233766, MIR34AHG, MIR3622B, SNORA10, LINC00652, MIR6769A, PLK1, TGIF1,
KCNK6, NOL4, PSMC3, ENSG00000229511, AC003101.2, AC073912.2, VSX1, MGMT, H2BC2P, RPL9, PELO-AS1, RWDD3-DT, USHBP1, SFSWAP, CCDC85A, LINC01686, HSPBAP1, IFRD1, PIGC, NAGLU, MRPL23-AS1, PPP2R5C, ZC3H6, AC005332.4, AC008572.1,
ENSG00000229999, TMEM208, YWHAQ, LINC00910, RNU6-541P, TTC31, TXNDC5, ENSG00000181097, SLC25A5-AS1, TRIAP1, SLC39A6, MSRA, ENSG00000279588, TCTA, STK11, SFXN1, SERPINA7, DESI1, C18orf54, TBL3, NEK10, ANKRD13C-DT, AC092143.2, ERMP1, FAM86DP,
ENSG00000247199, MUC5B, SLC60A2-DT, ENSG00000267239, IFITM1, USP11, ATIC, THEM4, DNAJC25, AC233992.3, AC004895.1, ENSG00000141979, NDC80, FIS1, FXR1, MIR3150BHG, ENSG00000259595, AL590133.1, LAMB1, TMPRSS9, ABCB4, ORC4, POGZ, AC015813.1, YAE1-DT,
COPG2, NRSN2, TMEM258, ZFAND2A, SNORD11, NTN3, CCNL2, SNORD93, ATP1A1, ITGA7, ENSG00000226394, MFAP4, WDR91, SMCHD1, PROSER1, SLC26A4, EIF3H, ENSG00000178882, ZC2HC1B, COL19A1, IQCE, PDZD7, ENSG00000224988, NDUFA2, ENSG00000261604
